Organism: Homo sapiens
Source: Harmonizome dataset DepMap CRISPR Gene Dependency
Set type: cell line
Association: gene-cell line associations by sensitivity of cell line to gene knockdown
Measurement: relative cell proliferation

Genes (1153):
LRRC66, SGCB, RASL11B, AWAT1, COLEC12, KIT, OPHN1, GRID1, CR2, AP1S1, RUNX1T1, NDST3, MC5R, SRGN, TBATA, ZFAND2B, AMPD3, PTGFR, PDE1C, ZNF438, ANGPT2, ERAS, OPCML, SH3GL3, CA6,
ZNF578, FGD4, LZTS1, WDR53, ROR2, STEAP4, NAIF1, C10orf105, CHN2, ANXA11, SH3YL1, RCSD1, SEZ6L2, OSBPL1A, FASLG, BTN3A3, PLPP7, KCNIP1, OR2W3, ACSBG1, KDR, C6orf52, CMTM8, MAT1A, ANKRD33B,
ROCK1, LRRC2, ABHD16B, ZNF614, PI4K2B, NEK4, RNF222, KRTAP5-2, VWA3A, SCFD2, GLIPR2, C11orf71, DDX60, CCPG1, SPATS2L, EDN1, MESP2, RHOBTB2, LDB3, PADI3, RNF152, EIF4A2, OSBPL5, SUN3, UBXN11,
PRUNE2, CCDC138, USP13, LNX1, ISG20, WIPI1, TEX2, TMOD2, TMEM154, MAP3K20, MS4A6A, PLCE1, FAM78A, SLC10A6, CEBPE, ANKZF1, SLC12A8, EPHB2, GPX5, IFT46, RAB30, CHIC2, GH2, NRP2, IHH,
TBCCD1, GSX2, IFT70A, ZNF92, APOBEC3C, SPAG17, GNPTG, ZNF471, KIF1B, TMEM254, CXCL16, CNGA4, OR8B8, ATP6V0A2, ANO5, CNTN2, CALHM4, AIF1L, NPNT, TMEM222, CARMIL1, RFX2, PDE3A, LRRC57, CAVIN3,
ESRRB, SLC27A2, DCAF16, P2RX7, USP46, TMCC2, IFT172, CYP24A1, ZCCHC24, PIK3R1, PFKFB2, PKP1, PALLD, KLC4, DCAF10, CYP2S1, ZPBP, USP45, VWA5B2, LIPN, DNAH7, HOXC6, C1QTNF7, OR51L1, HOXA2,
UAP1L1, ZNF549, LHX5, UNC5B, CCDC33, FSD2, CBLN1, LRRC61, SLC2A10, ATP2A3, SLC1A2, ELOVL2, MFHAS1, CEP78, LY6K, GIMAP7, STK17B, LYVE1, ZNF445, F8, GLUD1, HLA-DPA1, ZBTB1, RSRC1, BATF2,
RAB22A, FGF17, ALDH5A1, LINGO4, C10orf62, SLC16A12, DBN1, GJA8, RABEP1, AREL1, ASGR2, SHPK, MYOM1, DSP, LBH, PCDHGC3, ACTR1B, ALOX12B, TMEM35B, CH25H, IBSP, RSPH14, HPGDS, D2HGDH, FBXW8,
ZNF613, SCOC, ARMCX3, APOBEC3B, NAGPA, PIWIL2, IFNW1, RNF34, SLC36A1, HOXA5, BCL6B, SLC29A4, DCST2, NCLN, MAMLD1, AKAP8L, TRPM4, MANEAL, LATS1, EDIL3, CHST4, MACROH2A2, HELT, CNIH3, KRTAP10-11,
KIF16B, ZSCAN30, ZNF491, EMILIN1, ZFR2, MAN2C1, GDF5, FGFBP1, DCAF17, UNC5D, TNFRSF17, FAM221A, DACT3, IP6K3, CAB39L, LSP1, NUP210, MTFP1, PIWIL3, LYL1, TREML2, MTMR3, ATN1, TMEM210, MYH3,
SAR1B, FAM53A, KLHL1, MGST2, SLC29A3, FSTL1, TMEM92, TNS2, BACE1, ANKS3, HHEX, TKFC, SUOX, ST8SIA4, KDM6B, CTDSP1, NXPH3, DNAJC5G, IGF2, PAPLN, LETMD1, HFM1, HABP2, POMK, ANGPTL2,
SPI1, BNIP5, IRX6, KIFC3, AQP6, FAIM, SCARA3, ATP1B2, TMED4, DNHD1, CDC20B, PRF1, SUSD5, LRRC4B, S100P, ANKRD22, IQCF2, TEX14, PRKAA1, TNKS2, CLIP4, TNFSF9, PIK3CD, UNK, KLHL28,
API5, TMLHE, CLSTN1, BICD1, ZHX2, SCAMP2, ZNF350, DPP10, ACOT4, UNC13A, DLX1, SIGLEC6, AVPR2, GYPE, DPYSL2, SRD5A3, LIN7B, ZNF419, MAP10, PDIA4, STK17A, MOK, TGM5, SERPINB9, LMCD1,
TRPM6, QRFPR, MAPRE2, MON1B, GNG2, TM4SF1, STRA6, CYP4Z1, RAD21L1, NDUFAF2, ADAMTS18, USP53, ZNF532, MYH1, SUSD3, CDH18, SNX31, SLC22A1, SERPINA6, CENPB, H3C6, NCOA1, RTN2, ZNF766, TAS2R60,
LGALS3BP, PTTG1IP, PNMT, ADAT1, CERS3, HSF5, MAST1, SP140L, POU4F3, H3-5, CD68, CHRNB1, ZNF512, STARD5, NUDT7, VSIR, TRIM35, UBN1, PITX2, PRLR, PCDHA12, TP53INP1, BDKRB2, NETO1, PSORS1C1,
BEX5, PLA1A, ZNF23, OPN4, MTMR4, LAMC2, CRX, EMILIN3, B3GNT5, KIF26B, WNK3, AGPAT3, RPS6KB1, TMEM229B, OR10H1, PRAG1, DESI1, ANKRD42, SLC14A1, OR51B6, CLSTN2, POU6F2, TMEM186, PIGG, KBTBD6,
MRAP2, LMO2, DSCAM, TMSB15A, GRIK5, FST, FAM153A, TNRC6A, TRIM44, H4C7, ANGPTL7, PTPRU, EPHB3, CAPN5, SLC7A7, WFIKKN2, EFCAB9, NIPAL2, TGFA, MARCHF2, NAT8, CDNF, TIGD4, CHRAC1, XIRP2,
EPB41L5, LMBR1, TBC1D24, OR2L2, HAVCR2, TNN, PTGFRN, TRMO, ATP13A5, ECI2, G6PC1, CBLL2, LAMC1, ST8SIA5, FCGR2A, SSPN, OR2T10, SLFNL1, CDKN1C, LCTL, TRIM9, ST6GAL2, C1orf56, RAB4A, PLXNA4,
IL22RA1, GOT1L1, ZFPL1, WDR5B, GPT, ABAT, IFT20, IFIT2, ZXDB, ANKRD40, RAG1, FGFBP3, CA12, NUAK2, RASD1, HDAC7, SERPING1, PNPLA4, STOML1, CD9, KCNH8, MIPOL1, SPRYD3, RBM46, WDFY3,
NAB2, OSTM1, PPIF, LILRA2, GYPA, CBX2, ISLR, CPEB1, UBE2R2, NOTCH1, LRP2BP, FGD5, GNAO1, TMEM202, TRIM4, TMEM184A, FBXO36, PRR15, ADA2, CARD19, PCDHGA11, PIRT, LIPK, THAP3, IFT56,
MEA1, CARMIL2, PRSS55, CYP2J2, LCP2, DRP2, FLVCR2, AQP10, TSC22D4, NCF2, CIZ1, ATOH7, TTC5, SLC16A2, ZNF19, PLD1, SHISAL1, POGLUT3, EPHX2, SLC34A3, ADCYAP1R1, ZNF75D, XRRA1, GAS7, RAVER2,
ASCL5, SLC6A2, COL25A1, ZDHHC11, FAM171A1, TULP1, PLPPR1, ARL4D, FGL1, USP54, WDR17, APOH, OSMR, MCC, OSBPL10, RIMKLB, SPATA18, NTMT2, IRAK2, BCLAF3, TAS2R14, CACNB1, SYNGR1, ZNF563, MYLK,
SOX30, SIRT7, KIF4B, PRTG, PPP3R1, PCDHB14, CDK19, NYAP1, DRG1, ACTR3C, DCUN1D3, TSHB, IL18, LAMA2, CYP4A22, DDB2, HNRNPR, MEF2C, SERPINE3, ALDH1B1, SAMD11, KCNH3, UTS2B, ADGRA3, FNDC3A,
PTPN9, ARFGEF3, TEX38, JAML, ZNF311, TTN, NKX2-5, SULT6B1, CPT1B, PHLDA3, MPHOSPH9, FRMPD1, FUT3, NSMF, DENND4B, PRMT2IP, FRMPD4, B4GALT1, NEK5, TRIM58, STARD10, CD180, CACNA1G, KLF7, SLC12A4,
CDK5, BRCC3, CEACAM3, GPR101, RET, S100A5, ZNF177, PPM1N, FSTL4, SPHK1, BMAL1, JRKL, CEP72, SLC26A8, MYB, ZNF530, ADRA2A, TESK1, SNX12, LPCAT3, ICAM2, NYNRIN, ANPEP, TSPAN14, PRCD,
TTC22, S100A4, FEV, STK36, CDK5RAP1, POU5F2, KICS2, M6PR, S100A11, PCSK2, HARBI1, GABARAPL1, NOCT, ZNF395, IGSF11, SEMG2, CA8, MARVELD3, ATPSCKMT, CFAP100, TCTN2, OR51M1, CEP112, EPS8L1, SLC9A7,
VAMP8, SH3TC1, PFKFB1, IYD, RNASEL, TUBG2, TNRC18, FGF7, SLC25A10, FZD6, PRR30, GFI1, SLC35F2, TPPP, CARHSP1, PTPRM, LIPG, ZNF212, UPP2, HIF1AN, GNAQ, BCDIN3D, CD14, DTNA, SESN1,
HOXA11, EPHX3, TRIML2, HS6ST3, TMEM184C, PIP4P1, RBP7, CAVIN1, NME3, FDXACB1, LPP, C16orf95, RASD2, THY1, AP3M1, TEKT2, CPLX2, C6orf15, PHLDB3, USP4, EHD4, SNAP29, FIBCD1, SH2D5, ABCB11,
ST8SIA2, MUC17, FCN3, TMEM205, FAM194C, ABHD18, HPSE, RAB11A, SYCE2, C8orf76, RPRD1A, HLA-F, FIGNL1, FHIP1B, ZNF425, NPFFR2, PTPN3, SYN3, TMBIM4, CHRNE, ZNF627, RAB11FIP5, PARP12, PHKA1, CALHM6,
CYP26C1, MCAM, CAMK1D, DNAJC12, NTN1, TJP2, MYH11, SETD7, BRSK2, CCDC91, IL13RA1, SIAE, CRYBA2, PPP2R2C, ELFN1, KPNA5, CXCR3, MORC4, CREBL2, FAM151A, FRMD8, PLEKHG6, GLB1L, SYT9, CIMIP2A,
TOPORS, EVPL, QSOX1, KALRN, HYKK, CDON, RITA1, LIPM, DDX53, ZSWIM3, LRRC36, IFI27L2, TCL1B, RC3H1, PCDHB15, BTBD9, RGCC, GSC, UACA, ZNF292, ATOSB, CALN1, DNAJC27, OTOP3, ZNF253,
DYRK1A, NQO2, USP2, OR51A2, NINJ1, CLPS, NAALADL1, SAPCD2, MRTFA, SMG8, STPG1, ACSS2, ALPP, BNC1, UBXN4, PDGFRA, TNNI3, OR52A1, TNFRSF1B, GALNT4, EPC1, FGB, STMN4, NME5, OCIAD1,
OR8A1, SPNS3, OTUD7A, VEGFA, SIRPB2, CLMB, STAG3, RDH13, ARMCX2, HSPB9, CLCN2, B3GLCT, CSPP1, LYRM2, ADO, NRN1, TCHH, SLC6A6, FGF13, HELB, MTMR14, WHRN, CYP27A1, DCLK2, DRC1,
TDRD5, UBR2, CMBL, TMX3, RAB13, E2F8, FAM161A, MYO9B, MBOAT1, MUC22, TMEM9, DENND2D, ACP7, MCHR2, RAPGEF4, DYNLT3, COL27A1, HSD17B1, RO60, YPEL4, PRSS22, GRINA, POFUT4, C1orf159, TLE6,
STEAP1B, CFH, ALX4, SLC35E3, SMUG1, HEMK1, OSBPL2, HOATZ, ADGRF5, VAX2, FHL1, MAVS, LITAF, LDLRAD1, TRPM2, OR2T2, MAN2B1, COMT, GPATCH3, WDTC1, PALD1, GIMAP2, PLXNB1, USP24, UGT3A1,
MYH8, PLAC9, PABPC1L, FAS, NDEL1, HCN4, HHIPL2, C10orf90, RAPGEF1, CABLES1, ZNF705G, PPARD, PSEN2, DPEP3, PRKAR2A, GTF2A1L, MS4A4A, RTL10, HIGD1B, LYPD6, TMEM230, GAD2, ITGAL, MICA, ERBB4,
AGPAT5, MANEA, TPPP3, GNG3, C2CD2L, POLR3G, IGSF10, SH3KBP1, SHFL, PDLIM1, IZUMO1, ATXN7L3B, PPP1R35, TRIM3, AK3, STMN1, MAN2A2, EFNA3, UCN, PFKL, CYP4F3, MEX3B, DRC11, SNX6, PCDH20,
PRLHR, TMTC4, SORCS2, ONECUT3, KRTAP10-3, ZNF813, ENDOV, BSN, IFFO1, ADGRE2, GNPDA1, ZSCAN16, GPR132, ZNF329, UPK1B, FUT9, ECHDC2, ZDHHC16, FN3K, PP2D1, DUSP18, ATP9A, DBP, ACSF3, MBNL1,
CS, RHPN1, NAAA, ZNF433, IL17REL, PRDM8, PARD3B, CDRT15, HINT2, SIMC1, DEDD, NAT1, CLN8, TMEM240, CHRNA6, DCAF15, DHRS2, STEAP3, APMAP, ABHD6, MOB2, SETD5, LINGO1, ENPP1, AMY2A,
AFTPH, RNF128, SERPINB4, MLF1, ZNF845, PRR15L, NTHL1, ADI1, RAG2, PLPP2, CCR4, MTR, ADM, TMEM164, STX11, ANO4, PAIP2, AP1G1, ADPRH, SPAG16, CERS1, CSK, ZSWIM6, NXPE2, RAB6B,
PRR23C, CSF1R, ITPR3, BCAT1, RHOF, TTC33, KY, PHEX, SPEM2, FHIP1A, SLC44A3, BPIFB4, BCO1, RALGAPA1, CPLANE2, HEXD, CBFB, GYPC, PYGL, KRT75, HOXB3, ARRB1, C11orf65, PTCH1, UQCC6,
PRR23A, OGN, WDR27, ABHD2, ZBTB41, CHM, TTLL2, ADIRF, PDE1A, MOB3A, ITIH1, CCDC71L, HTR4, ACD, PLA2G5, PTGER3, PDE4C, ZNF337, CDH23, ZNF556, DNAJC30, WIPF3, C4orf51, CPXM2, ZBTB8A,
H2AC25, TTC21A, SOS1, UBXN1, ANKRD27, CCKAR, USP33, KCNT2, NOX5, CDH22, DUSP29, ZNF223, CLPSL2, ACTN2, C18orf63, MFAP2, MYH2, SLC7A2, TMEM132B, RIPPLY1, KLK2, GADD45A, COL5A1, VTI1B, P2RY2,
DEFB123, TNFSF14, KCNN1, MAP7, SREK1IP1, TBX1, ZNF589, CDH24, MAP1LC3B, HNRNPLL, IQCC, KCNQ4, IRF2BPL, LCN10, MMP17, PRSS37, TACR2, SMCO1, OR10H2, SHARPIN, PTPN5, C21orf58, MSRB3, MRGPRX3, SLCO2A1,
PSMA8, RNF183, CNPY3, CLDN2, OPN1LW, AP1B1, RSRP1, ATAD2, CXCR2, SLC6A8, TBX22, MAPK9, ADGRA2, RABEP2, GREM2, DUOX2, DSPP, APOBEC4, KLHDC7A, THSD4, RNF135, BHMT, ATG2B, CITED4, BICD2,
RABIF, CLK2, ZACN, ST6GALNAC4, EFS, STIM2, BICC1, LY6G5C, CEACAM1, RAB3A, CEACAM4, ATP1B4, SIGLEC8, NISCH, USP32, ADAMTS20, BRINP2, LYPLA1, ERICH6B, RGS3, PHKA2, P2RY13, CAPNS1, DISP3, ST18,
TNFRSF10A, CHIT1, MSTN

Gene list: KASUMI1
Link: https://depmap.org/portal/cell_line/ACH-000263
